Phenotype: epidermis muscle detached
Species: Caenorhabditis elegans
Database: WormBase phenotype annotations
Description: The cell(s) whose principal function is to provide contractile forces, is separated from the adjacent epidermis.
Identifier: WBPhenotype:0000091
Parent terms: is a epithelial attachment variant; is a muscle detached

Genes whose perturbation gives this phenotype (2):
- vab-10 (Calponin-homology (CH) domain-containing protein;GAR domain-containing protein;Microtubule-actin cross-linking factor 1;Nesprin-1;Spectrin beta chain): (RNAi) WBPaper00045340
- vab-19 (ANK_REP_REGION domain-containing protein): (allele) WBPaper00006290
